IVNS1ABP (influenza virus NS1A binding protein)
Homo sapiens, RegNetwork

Targets (5):
TRA2B, CHD3, SYNCRIP, PFN2, VIM
